Organism: Mus musculus
Source: Alliance of Genome Resources curated wild-type expression
Aspect: anatomical structure

Genes expressed here (108):
- Hnrnpr (heterogeneous nuclear ribonucleoprotein R): (TS22, RNA in situ) PMID:22639370
- Yeats4 (YEATS domain containing 4): (TS22, RNA in situ) PMID:33460639
- Pitx1 (paired-like homeodomain transcription factor 1): (TS23, RNA in situ) PMID:18082678
- Shh (sonic hedgehog signaling molecule): (TS22, RNA in situ) PMID:8579575; (TS22, RNA in situ) PMID:8808404
- Vdr (vitamin D (1,25-dihydroxyvitamin D3) receptor): (TS22, RNA in situ) PMID:42261672
- Cnbp (cellular nucleic acid binding protein): (TS22, RNA in situ) PMID:22639370
- Ern1 (endoplasmic reticulum to nucleus signalling 1): (TS22, RT-PCR) PMID:32758541; (TS22, RNA in situ) PMID:32758541
- Tfap2b (transcription factor AP-2 beta): (TS22, RNA in situ) PMID:33460639; (TS22, RNA in situ) PMID:22639370
- Dnaja1 (DnaJ heat shock protein family (Hsp40) member A1): (TS23, RNA in situ) PMID:12495215
- Rps10 (ribosomal protein S10): (TS22, RNA in situ) PMID:22639370
- Notch2 (notch 2): (TS22, RNA in situ) PMID:10704869
- Ets1 (Ets proto-oncogene 1, transcription factor): (TS22, RNA in situ) PMID:33460639
- Bmp2 (bone morphogenetic protein 2): (TS23, immunohistochemistry) PMID:14688221; (TS22, RNA in situ) PMID:8808404; 1 more
- Etv5 (ets variant 5): (TS22, RNA in situ) PMID:22639370
- Fgf20 (fibroblast growth factor 20): (TS22, RNA in situ) PMID:22833125
- Hey2 (hairy/enhancer-of-split related with YRPW motif 2): (TS22, RNA in situ) PMID:22639370
- Map1lc3a (microtubule-associated protein 1 light chain 3 alpha): (TS22, immunohistochemistry) PMID:23052835
- Becn1 (beclin 1, autophagy related): (TS22, immunohistochemistry) PMID:23793984
- Egr1 (early growth response 1): (TS22, RNA in situ) PMID:1489725
- Mapk1 (mitogen-activated protein kinase 1): (TS22, immunohistochemistry) PMID:28825193
- Hoxb6 (homeobox B6): (TS22, RNA in situ) PMID:22639370
- Slit3 (slit guidance ligand 3): (TS22, RNA in situ) PMID:11520671
- Id3 (inhibitor of DNA binding 3): (TS22, RNA in situ) PMID:8922523
- Hspa8 (heat shock protein family A (Hsp70) member 8): (TS23, RNA in situ) PMID:12495215
- Jag2 (jagged 2): (TS22, RNA in situ) PMID:37330998
- Bmpr2 (bone morphogenetic protein receptor type 2): (TS22, RNA in situ) PMID:36675162
- Fhl2 (four and a half LIM domains 2): (TS22, immunohistochemistry) PMID:22461197
- Foxc1 (forkhead box C1): (TS22, RNA in situ) PMID:22639370
- Bmper (BMP-binding endothelial regulator): (TS23, RNA in situ) PMID:26483492
- Slit2 (slit guidance ligand 2): (TS22, RNA in situ) PMID:11520671
- Map2k1 (mitogen-activated protein kinase kinase 1): (TS22, RNA in situ) PMID:23239958
- Robo1 (roundabout guidance receptor 1): (TS22, RNA in situ) PMID:11520671
- Bmp7 (bone morphogenetic protein 7): (TS23, RNA in situ) PMID:10633853; (TS22, RNA in situ) PMID:8808404
- Hsp90aa1 (heat shock protein 90, alpha (cytosolic), class A member 1): (TS23, RNA in situ) PMID:12495215
- Fli1 (Fli1 proto-oncogene, ETS transcription factor): (TS22, RNA in situ) PMID:22639370
- Tnfrsf19 (tumor necrosis factor receptor superfamily, member 19): (TS23, RNA in situ) PMID:12972005; (TS22, RNA in situ) PMID:12972005
- Sox9 (SRY (sex determining region Y)-box 9): (TS22, RNA in situ) PMID:28687932
- Hoxc12 (homeobox C12): (TS22, RNA in situ) PMID:22639370
- Ncam1 (neural cell adhesion molecule 1): (TS22, RNA in situ) PMID:12489161
- Irx1 (Iroquois homeobox 1): (TS23, knock-in reporter) PMID:28746823
- Notch1 (notch 1): (TS22, RNA in situ) PMID:10704869; (TS22, RNA in situ) PMID:37330998
- Smad2 (SMAD family member 2): (TS22, immunohistochemistry) PMID:28825193
- Wif1 (Wnt inhibitory factor 1): (TS22, immunohistochemistry) PMID:25893927; (TS22, RNA in situ) PMID:25893927
- Smad3 (SMAD family member 3): (TS22, immunohistochemistry) PMID:28825193
- Mcm5 (minichromosome maintenance complex component 5): (TS22, RNA in situ) PMID:22639370
- Mid1 (midline 1): (TS22, RNA in situ) PMID:22639370
- Tgfb1 (transforming growth factor, beta 1): (TS22, immunohistochemistry) PMID:28825193
- Nucleolin (nucleolin multifunctional protein): (TS23, immunohistochemistry) PMID:17562718; (TS23, RNA in situ) PMID:17562718
- Pa2g4 (proliferation-associated 2G4): (TS22, RNA in situ) PMID:22639370
- Sema3f (sema domain, immunoglobulin domain (Ig), short basic domain, secreted, (semaphorin) 3F): (TS22, RNA in situ) PMID:11231073
- Rapgef5 (Rap guanine nucleotide exchange factor (GEF) 5): (TS22, RNA in situ) PMID:31163262; (TS23, RNA in situ) PMID:31163262
- Yap1 (yes-associated protein 1): (TS22, immunohistochemistry) PMID:26318014
- Cdc42 (cell division cycle 42): (TS23, immunohistochemistry) PMID:29684584
- Taf10 (TATA-box binding protein associated factor 10): (TS22, RNA in situ) PMID:22639370
- Xbp1 (X-box binding protein 1): (TS22, RT-PCR) PMID:32758541; (TS22, RNA in situ) PMID:32758541
- Slc10a7 (solute carrier family 10 (sodium/bile acid cotransporter family), member 7): (TS22, RNA in situ) PMID:31191616
- Ccn2 (cellular communication network factor 2): (TS22, immunohistochemistry) PMID:28825193
- Lsm4 (LSM4 homolog, U6 small nuclear RNA and mRNA degradation associated): (TS22, RNA in situ) PMID:22639370
- Mxi1 (MAX interactor 1, dimerization protein): (TS22, RNA in situ) PMID:22639370
- Fgf4 (fibroblast growth factor 4): (TS22, RNA in situ) PMID:8808404; (TS23, immunohistochemistry) PMID:14688221; 1 more
- Mdk (midkine): (TS23, immunohistochemistry) PMID:7698992; (TS23, RNA in situ) PMID:7698992; 1 more
- Dlx2 (distal-less homeobox 2): (TS23, immunohistochemistry) PMID:7554927
- Mcm7 (minichromosome maintenance complex component 7): (TS22, RNA in situ) PMID:22639370
- Emx2 (empty spiracles homeobox 2): (TS22, RNA in situ) PMID:22639370
- Atf6 (activating transcription factor 6): (TS22, RT-PCR) PMID:32758541; (TS22, RNA in situ) PMID:32758541
- Wnt10b (WNT family member 10B): (TS23, immunohistochemistry) PMID:14688221; (TS22, immunohistochemistry) PMID:14688221
- Satb2 (special AT-rich sequence binding protein 2): (TS22, immunohistochemistry) PMID:32873389
- Fubp1 (far upstream element (FUSE) binding protein 1): (TS22, RNA in situ) PMID:22639370
- Lin28a (lin-28 homolog A): (TS22, immunohistochemistry) PMID:28683410
- Ntn3 (netrin 3): (TS22, RNA in situ) PMID:12889066
- Hnrnpab (heterogeneous nuclear ribonucleoprotein A/B): (TS22, RNA in situ) PMID:22639370
- Pitx3 (paired-like homeodomain transcription factor 3): (TS22, RNA in situ) PMID:22639370
- Mcm2 (minichromosome maintenance complex component 2): (TS22, RNA in situ) PMID:22639370
- Slit1 (slit guidance ligand 1): (TS22, RNA in situ) PMID:11520671
- Apcdd1 (adenomatosis polyposis coli down-regulated 1): (TS22, RNA in situ) PMID:15465500
- Hsp90ab1 (heat shock protein 90 alpha (cytosolic), class B member 1): (TS22, RNA in situ) PMID:22639370
- Lef1 (lymphoid enhancer binding factor 1): (TS22, RNA in situ) PMID:35114852
- Nell1 (NEL-like 1): (TS22, immunohistochemistry) PMID:23264108
- Ehmt2 (euchromatic histone lysine N-methyltransferase 2): (TS22, RNA in situ) PMID:22639370
- Eif2ak3 (eukaryotic translation initiation factor 2 alpha kinase 3): (TS22, RT-PCR) PMID:32758541; (TS22, RNA in situ) PMID:32758541
- Mapk3 (mitogen-activated protein kinase 3): (TS22, immunohistochemistry) PMID:28825193
- Set (SET nuclear proto-oncogene): (TS23, RNA in situ) PMID:11931383
- Nrp2 (neuropilin 2): (TS22, RNA in situ) PMID:11231073
- Lin28b (lin-28 homolog B): (TS22, immunohistochemistry) PMID:28683410
- Cdk4 (cyclin dependent kinase 4): (TS22, immunohistochemistry) PMID:32873389
- Id4 (inhibitor of DNA binding 4): (TS22, RNA in situ) PMID:8922523
- Sfrp5 (secreted frizzled-related sequence protein 5): (TS23, RNA in situ) PMID:26483492
- Frg1 (FSHD region gene 1): (TS23, immunohistochemistry) PMID:27234941; (TS23, RNA in situ) PMID:27234941
- Itgb4 (integrin beta 4): (TS22, RNA in situ) PMID:8834471
- Sema3a (sema domain, immunoglobulin domain (Ig), short basic domain, secreted, (semaphorin) 3A): (TS22, RNA in situ) PMID:11231073
- Bmp4 (bone morphogenetic protein 4): (TS22, RNA in situ) PMID:8808404; (TS23, immunohistochemistry) PMID:14688221; 1 more
- Sostdc1 (sclerostin domain containing 1): (TS22, RNA in situ) PMID:35114852
- Kctd1 (potassium channel tetramerisation domain containing 1): (TS22, RNA in situ) PMID:33460639
- Hmga2 (high mobility group AT-hook 2): (TS22, RNA in situ) PMID:22639370
- Sema3b (sema domain, immunoglobulin domain (Ig), short basic domain, secreted, (semaphorin) 3B): (TS22, RNA in situ) PMID:11231073
- Foxb1 (forkhead box B1): (TS22, RNA in situ) PMID:22639370
- Id1 (inhibitor of DNA binding 1, HLH protein): (TS22, RNA in situ) PMID:8922523
- Id2 (inhibitor of DNA binding 2): (TS22, RNA in situ) PMID:8922523
- Itga6 (integrin alpha 6): (TS22, RNA in situ) PMID:8834471
- Mki67 (antigen identified by monoclonal antibody Ki 67): (TS22, immunohistochemistry) PMID:26318014
- Nrp1 (neuropilin 1): (TS22, RNA in situ) PMID:11231073
- Cpne7 (copine VII): (TS23, immunohistochemistry) PMID:30863901
- Fam20c (FAM20C, golgi associated secretory pathway kinase): (TS23, RNA in situ) PMID:20644212; (TS23, immunohistochemistry) PMID:20644212; 2 more
- Robo2 (roundabout guidance receptor 2): (TS22, RNA in situ) PMID:11520671
- Ybx3 (Y box protein 3): (TS22, RNA in situ) PMID:22639370
- Nkx2-3 (NK2 homeobox 3): (TS22, immunohistochemistry) PMID:30089653
- Vwde (von Willebrand factor D and EGF domains): (TS23, RNA in situ) PMID:34957547
- Zfp36l1 (zinc finger protein 36, C3H type-like 1): (TS22, RNA in situ) PMID:22639370

Structure: cap stage tooth
Identifier: EMAPA:36741
Parent terms: is a tooth
